Organism: Homo sapiens
Source: Human Reference Atlas ASCT+B tables
Organ: allen brain
References: Siletti, Kimberly et al. 2022. "Transcriptomic diversity of cell types across the adult human brain." bioRxiv. https://doi.org/10.1101/2022.10.12.511898; https://doi.org/10.1101/2022.10.12.511898

Gene markers (4):
ALK, FOXP2, RXFP1, TACR1

Cell type: EMSN_224, allen brain
Located in: gray matter of forebrain
